SETD4 (Homo sapiens): relations recorded in curated interaction databases

SETD4 interacts with CIAO2A (IntAct/BioGRID) [PMID 32296183]; CORO7 (IntAct/BioGRID) [PMID 26496610]; DDX55 (BioGRID) [PMID 26344197]; GBE1 (IntAct/BioGRID) [PMID 26496610]; GDF15 (IntAct/BioGRID) [PMID 26496610]; H1-2 (IntAct/BioGRID) [PMID 24981860]; HNF4A (BIND) [PMID 14988562]; IMPDH1 (BioGRID) [PMID 33961781]; LGALS7 (IntAct/BioGRID) [PMID 24981860]; LGALS7B (IntAct/BioGRID) [PMID 24981860]; LRRC59 (IntAct/BioGRID) [PMID 26496610]; MRPL1 (BioGRID) [PMID 26344197]; NXF1 (BioGRID) [PMID 22658674]; PCGF1 (IntAct) [PMID 27505670]; PMM2 (IntAct/BioGRID) [PMID 24981860]; RPL36 (IntAct/BioGRID) [PMID 24981860]; RPL37A (IntAct/BioGRID) [PMID 24981860]; SNRPD2 (IntAct/BioGRID) [PMID 24981860]; TADA3 (IntAct/BioGRID) [PMID 26496610]; TCEAL1 (IntAct/BioGRID) [PMID 24981860]; USP11 (IntAct/BioGRID) [PMID 24981860]; WWP1 (IntAct/BioGRID) [PMID 26496610]; ZMIZ1 (BioGRID) [PMID 26344197].